# GOBP_RESPONSE_TO_NERVE_GROWTH_FACTOR

Organism: Homo sapiens
Source: MSigDB 2026.2.Hs, GO biological process

response to nerve growth factor

Members (50):
MAPT HES1 EIF4A3 SHOC2 NTF3 KIDINS220 PARP1 CBL ARPC3 NTRK2 NTRK3 FBXO43 AKT1 EHD1 APP NGF KCNC2 SH3GL2 BPTF CSTF2 BDNF KCNC1 KAT2A CSNK1E DYNC1LI2
STMN2 RAB35 RAP1A CREB1 CRK NTRK1 USP8 WASF1 CALCA CIB1 ACAP2 E2F1 TMEM108 FOXO3 GRIA1 AVP RAPGEF1 LCN2 ARF6 EEF2 MAGI2 PTPN1 RAPGEF2 EEF2K NTF4

Exact source: GO:1990089
